abnormal mouth morphology
Mus musculus (genes given as human orthologs), Harmonizome dataset MPO Gene-Phenotype Associations

any structural anomaly of the oral cavity (Mammalian Phenotype Ontology, MP_0000452)

Link: http://www.informatics.jax.org/searches/Phat.cgi?id=MP:0000452
Set type: phenotype
Association: gene-phenotype associations from phenotyping studies of knockout mice
Measurement: association by various assays depending on phenotype

Genes (368):
IFT88, PAX6, LAMA3, GLI3, SHOX2, TAPT1, ACAN, AP2B1, KCNJ2, NSD2, NKX2-3, RPL38, WDPCP, NPR2, KLK4, CDON, ADAMTS6, DYNC2H1, RFNG, MSX1, GRB2, ASXL1, DSG3, SHH, WNT5A,
CDKN1A, BCL11B, FGFR2, B9D1, TGIF1, SOX9, ACVR2A, MN1, EDNRB, MSX2, GAD1, PDGFC, CTNNBIP1, TBX3, EGFR, PC, EFNB1, MEGF8, SNAI2, CLCN7, GLI2, MET, SOSTDC1, SLC27A4, GSK3B,
RIPK4, SETD5, MKS1, ROBO1, GDF11, ALKBH1, NFE2L2, TRPS1, TWSG1, TMEM107, NECTIN3, MECP2, CPLANE1, CASP3, SLC20A2, ITGB8, DMP1, ZIC3, BNC2, TNFSF11, POU1F1, NPRL3, BBX, CHUK, PBX1,
JMJD6, CTNNB1, SRC, CCND1, COX6A1, DISP1, NABP2, ZMPSTE24, CREBBP, PKDCC, CSF1, CDKN1C, FCGBP, KLF4, FES, EDA, ECE1, AGPAT2, ROR2, VEGFA, ASPH, PCSK5, SLC4A4, GJA1, MYH10,
AMBN, ABCA12, EVC, SLC24A4, CASK, FAM20A, SUMO1, ITGA11, DLG1, ITGAV, KRT4, ANKH, SLC35D1, FBXO11, EFNA5, PAX9, AKAP9, ARID5B, DPH1, TBX1, HOXA3, CKAP5, WDR19, BDNF, EFNB2,
EDN1, GABRB3, COL1A1, KDM4B, PDS5B, MAP3K11, MITF, ST14, FOS, HRAS, FRAS1, TRAF3IP2, POSTN, SLC32A1, KDF1, LEF1, FLNA, GBX2, CCL13, FIGN, ADAMTS2, CCN2, ADGRA2, NECTIN1, IDUA,
DHCR7, SIRT1, BPNT2, SOS1, TRAF6, SPI1, CLCN5, PDGFRA, SPARC, EDARADD, HOXB8, SPRY2, GLG1, SDCCAG8, KAT14, LRP4, NF2, TCOF1, ITGB4, RECQL4, SPTBN1, ENAM, PTHLH, SOX5, SMOC1,
SLC39A13, CSRNP1, SIX1, KRT5, LTBP3, LARGE1, SLC25A21, AMELY, LASP1, NGFR, SC5D, SOX11, LMNA, PTH1R, MNT, BARX1, EYA4, MIDN, IFT140, EDAR, LPAR1, MMP20, RYK, CHRD, TGFB3,
DLX1, INHBA, TBC1D32, DLX6, ZIC5, HOXB1, TSHZ1, POMGNT1, LGR5, LTBP1, TIPARP, PITX2, OSTM1, SCHIP1, PTCH1, TNFRSF11A, CC2D2A, SOX2, TFAP2A, TGFB1, OCA2, OSR2, HOXA2, SPRY4, HHAT,
RSPO2, COL2A1, STAG1, GSC, SMAD7, PHC1, FST, TBX2, PAK1IP1, CRAMP1, CYP51A1, EYA1, RPS6KA3, NCOA6, DSPP, ANP32B, RYR1, PLXND1, DCTN5, JAG2, RUNX2, FGF10, PDS5A, CHD7, HOXC13,
SLX4, PITX1, CTSV, PNN, DNM2, FGF9, TGFB2, HAND2, TBX22, DST, CTSK, UBE3B, CREB3L2, SKOR2, FUZ, HOXB2, TP53, RAX, IL1R1, KAT6A, HSPG2, SIM2, LAMB3, SOX3, ALPL,
SHARPIN, RHOBTB3, ANTXR1, TWIST1, IRF6, PRDM16, PTPN9, COL10A1, SP8, SMG1, IFT172, FIG4, GLCE, OTX2, COL11A1, UROS, DLX5, FGF18, DCN, KRT6B, LAMA5, MIGA2, CDKN1B, FGFR1, PRRX1,
PAPSS2, PAX3, ITGA6, SP6, NDST1, FOXI3, FGFR3, EDNRA, LUZP1, SALL3, NOS2, FOXA2, SFN, SGPL1, SP3, IFT25, BAZ1B, CRK, LRP2, DHRS3, PRICKLE1, FAM20C, GALNT3, CACNA1S, KIF7,
MEOX2, SATB2, COL7A1, CAPN6, SLMAP, LAMC2, SMPD3, MMP14, INPP5E, TP63, NPHP3, RAD23B, WNT9B, EXOC3L2, ZEB1, CSF1R, KRT16, NFIC, FOXC2, BMP7, DLX2, CHST14, APAF1, LRP6, CSNK2A1,
VAX1, LHX8, GAB1, TBX10, FOXE1, FZD2, SH3PXD2B, MTF2, TCIRG1, HS2ST1, SUFU, RPGRIP1L, NSUN2, TCTN2, IFT27, HIC1, SLC4A2, FOXF2
